GO term: interleukin-1-mediated signaling pathway
Species: Canis lupus familiaris
Database: Gene Ontology annotations
Description: The series of molecular signals initiated by interleukin-1 binding to its receptor on the surface of a target cell, and ending with the regulation of a downstream cellular process, e.g. transcription.
Identifier: GO:0070498
Synonyms: IL-1-mediated signaling pathway; interleukin-1-mediated signalling pathway
Parent terms: is a cytokine-mediated signaling pathway; part of cellular response to interleukin-1
Aspect: biological process
Evidence codes: IBA biological aspect of ancestor; IEA electronic annotation

Genes annotated directly (2):
- IRAK1 (interleukin 1 receptor associated kinase 1): involved in, IBA; IEA
- IRAK2 (interleukin 1 receptor associated kinase 2): involved in, IBA; IEA

Genes annotated directly: involved in, IEA (12):
EGR1 IKBKB IL1B IL1R1 IL1RAP MYD88 NFKBIA RELA RPS6KA5 ST18 TNIP2 TRAF6
